HNF1B-related autosomal dominant tubulointerstitial kidney disease
Homo sapiens, Orphanet rare diseases and associated genes

A form of autosomal dominant tubulointerstitial kidney disease (ADTKD) due to variants in or whole gene deletions of HNF1B, which is characterized by chronic tubulo-interstitial nephritis, that manifests with nonsignificant urinalysis and slowly progressive renal failure. It can be associated with cystic kidney dysplasia, early onset diabetes and extrarenal manifestations.

Identifier: ORPHA:93111
Parent terms: is a Syndromic renal or urinary tract malformation; is a Autosomal dominant tubulointerstitial kidney disease; is a Rare genetic diabetes mellitus; is a Rare diabetes mellitus type 2

Associated genes (1):
- HNF1B (HNF1 homeobox B): disease-causing germline mutation(s), PMID:21844708 PMID:22498247
